immunodeficiency 42
Rattus norvegicus, Alliance of Genome Resources disease annotations

A primary immunodeficiency disease characterized by onset in infancy of increased susceptibility to mycobacterial and candidal infections that has material basis in homozygous or compound heterozygous mutation in the RORC gene on chromosome 1q21.3.

Identifier: DOID:0111940
Synonyms: autosomal recessive mendelian susceptibility to mycobacterial diseases due to complete RORgamma receptor deficiency; autosomal recessive MSMD due to complete RORgamma receptor defiency; autosomal recessive primary immunodeficiency due to RORC mutation; IMD42
Parent terms: is a autosomal recessive disease; is a primary immunodeficiency disease
Evidence codes: IEA electronic annotation

Associated genes (1):
- Rorc (RAR-related orphan receptor C): implicated via orthology, IEA based on RORC (Hsa)
